Organism: Caenorhabditis elegans
Source: WormEnrichr library GO Biological Process 2018
Set type: genes annotated to a Gene Ontology biological process

Genes (42):
- abl-1 (F-actin binding domain-containing protein;Tyrosine-protein kinase;Tyrosine-protein kinase abl-1)
- bli-3 (Dual oxidase 1)
- C55A6.7 (DeHydrogenases, Short chain)
- C56G2.4 (uncharacterized protein)
- clc-1 (Claudin)
- clec-172 (C-type lectin domain-containing protein)
- clec-218 (C-type lectin domain-containing protein)
- clec-7 (C-type LECtin)
- clec-78 (C-type LECtin)
- clec-82 (C-type lectin domain-containing protein)
- cnc-2 (CaeNaCin (Caenorhabditis bacteriocin))
- daf-7 (Dauer larva development regulatory growth factor daf-7)
- daf-8 (Smad protein daf-8)
- decr-1.1 (putative oxidoreductase F53C11.3)
- elt-2 (Transcription factor elt-2)
- elt-7 (Transcription factor elt-7)
- F17E9.3 (TransThyretin-Related family domain)
- F20G2.5 (CUB-like domain-containing protein)
- F26F12.5 (FIP (Fungus-Induced Protein) Related)
- F32G8.3 (uncharacterized protein)
- F40A3.3 (Phosphatidylethanolamine-binding protein;Phosphatidylethanolamine-binding protein homolog F40A3.3)
- ftn-2 (Ferritin)
- grd-3 (Ground-like domain-containing protein)
- hpx-2 (Heme peroxidase 2 light chain)
- hrg-3 (Heme Responsive Gene)
- hsp-16.41 (Heat shock protein Hsp-16.41)
- ikb-1 (Death domain-containing protein)
- kgb-1 (GLH-binding kinase 1)
- lys-1 (Lysozyme-like protein 1)
- lys-2 (Lysozyme-like protein 2)
- lys-4 (LYSozyme)
- lys-5 (Lysozyme-like protein 5)
- lys-7 (Lysozyme-like protein 7)
- mpk-1 (Mitogen-activated protein kinase mpk-1)
- pgp-5 (P-GlycoProtein related)
- rad-8 (Reticulon-4-interacting protein 1, mitochondrial)
- skr-3 (Skp1-related protein)
- sma-6 (Serine/threonine-protein kinase receptor sma-6)
- spl-2 (sphinganine-1-phosphate aldolase)
- swt-7 (Sugar transporter SWEET)
- trf-1 (TNF Receptor Associated Factor (TRAF) homolog)
- zmp-2 (Matrix metalloproteinase-B)

Set: plc-1
